Gene set: PMC5635482 F1
Species: Homo sapiens
Database: Enrichr library PFOCR Pathways 2023
Study: PMC5635482
Set type: genes read from a pathway figure of a published paper
Resource: https://pfocr.wikipathways.org/

Genes (23):
ATR BRCA1 BRIP1 CDC45 FAAP100 FAAP20 FANCA FANCB FANCD2 FANCI FANCM MCM2 MCM3 MCM4 MCM5 MCM6 MCM7 MUS81 PALB2 PCNA RAD51 SLX4 USP1
